# dynein complex

Organism: Homo sapiens
Source: Harmonizome dataset COMPARTMENTS Curated Protein Localization Evidence Scores
Set type: cellular component
Association: protein-cellular component associations by integrating evidence from manual literature curation
Measurement: association by literature curation

Any of several large complexes that contain two or three dynein heavy chains and several light chains, and have microtubule motor activity. (Gene Ontology, GO_0030286)

Genes (39):
DNAH8, DNAH1, TPR, DYNC1LI1, DNAH2, DNAH3, DNAH17, SNX4, DNAH7, DYNLT3, NTRK1, DYNLL1, DYNC1H1, ODAD1, DNAI2, DYNLRB2, DYNC1I1, DNALI1, DYNLRB1, DYNC1LI2, DYNLT1, DYNLL2, DCTN1, DCTN2, DNAI1,
DNAL4, DYNLT2, DYNC2LI1, ASB14, DNAH14, DNAH9, DNAH12, DNAH11, DNAH10, DYNC2H1, DNHD1, DNAH6, DYNC1I2, DNAH5
